specification of segmental identity, head
Drosophila melanogaster, Gene Ontology annotations

The specification of the characteristic structures of the head segments following establishment of segment boundaries. Identity is considered to be the aggregate of characteristics by which a structure is recognized.

Identifier: GO:0007380
Parent terms: is a segment specification; part of head segmentation
Child terms with annotated genes: specification of segmental identity, labial segment (2); specification of segmental identity, maxillary segment (2); specification of segmental identity, antennal segment (2); specification of segmental identity, intercalary segment (1)
Aspect: biological process
Evidence codes: IEP expression pattern; IGI genetic interaction; IMP mutant phenotype

Genes annotated directly (6):
- croc (crocodile): involved in, IMP PMID:7489720
- Dfd (Deformed): involved in, IMP PMID:12202035
- hth (homothorax): involved in, IMP PMID:16778079
- slp1 (sloppy paired 1): involved in, IEP PMID:7720559; IGI with bcd PMID:7720559; IGI with ems PMID:7720559; IGI with Kr PMID:7720559; 6 more
- tio (tiptop): involved in, IMP PMID:15936749
- tsh (teashirt): involved in, IMP PMID:15936749

Further genes annotated to more specific terms (5):
Antp, gt, jing, kn, pb
